UV-damage excision repair
Mus musculus, Gene Ontology annotations

A DNA repair process that is initiated by an endonuclease that introduces a single-strand incision immediately 5' of a UV-induced damage site. UV-damage excision repair acts on both cyclobutane pyrimidine dimers (CPDs) and pyrimidine-pyrimidone 6-4 photoproducts (6-4PPs).

Identifier: GO:0070914
Synonyms: UV-damaged DNA endonuclease-dependent excision repair; UVDE-dependent excision repair; UVER
Parent terms: is a DNA repair; is a cellular response to UV
Child terms with annotated genes: DNA synthesis involved in UV-damage excision repair (2)
Aspect: biological process
Evidence codes: IBA biological aspect of ancestor; IDA direct assay; IEA electronic annotation; IMP mutant phenotype; ISO sequence orthology

Genes annotated directly (6):
- Actr5 (ARP5 actin-related protein 5): involved in, ISO
- E2f4 (E2F transcription factor 4): involved in, IDA PMID:19644500; IMP PMID:19644500
- Ercc1 (excision repair cross-complementing rodent repair deficiency, complementation group 1): involved in, IBA
- Rbl2 (RB transcriptional corepressor like 2): involved in, IDA PMID:19644500; IMP PMID:19644500
- Xpa (xeroderma pigmentosum, complementation group A): involved in, IBA
- Xpc (xeroderma pigmentosum, complementation group C): involved in, IDA PMID:19644500; IMP PMID:19644500; IDA PMID:22431748; IEA; 1 more

Genes annotated directly: involved in, IEA; ISO (7):
- Cul4b (cullin 4B)
- Ddb1 (damage specific DNA binding protein 1)
- Ddb2 (damage specific DNA binding protein 2)
- H2ac25 (H2A clustered histone 25)
- Ino80 (INO80 complex subunit)
- Mc1r (melanocortin 1 receptor)
- Sirt1 (sirtuin 1)

Further genes annotated to more specific terms (2):
Pold3, Trex1
